# U2-type spliceosomal complex

Organism: Gallus gallus
Source: Gene Ontology annotations
Aspect: cellular component
Evidence codes: IBA biological aspect of ancestor; IEA electronic annotation; ISS sequence or structural similarity

Any spliceosomal complex that forms during the splicing of a messenger RNA primary transcript to excise an intron that has canonical consensus sequences near the 5' and 3' ends.

Genes annotated directly (3):
- HTATSF1 (HIV-1 Tat specific factor 1): part of, IBA; IEA
- SNRPN (small nuclear ribonucleoprotein polypeptide N): part of, ISS; IEA
- SNRPE (small nuclear ribonucleoprotein polypeptide E): part of, ISS

Genes annotated directly: part of, IEA (13):
- SF3B3 (splicing factor 3b subunit 3)
- SNRPA1 (small nuclear ribonucleoprotein A')
- SF3B5 (splicing factor 3b subunit 5)
- SNRPGP15 (small nuclear ribonucleoprotein polypeptide G pseudogene 15)
- SF3B4 (splicing factor 3b subunit 4)
- SF3A1 (splicing factor 3a subunit 1)
- PHF5A (PHD finger protein 5A)
- SNRPB2 (small nuclear ribonucleoprotein polypeptide B2)
- SNRPD2 (small nuclear ribonucleoprotein D2 polypeptide)
- SF3B1 (splicing factor 3b subunit 1)
- SNRPF (small nuclear ribonucleoprotein polypeptide F)
- SF3A2 (splicing factor 3a subunit 2)
- SF3B6 (splicing factor 3b subunit 6)

Genes annotated directly: part of, IBA (7):
A0A8V0X8W5, BUD13, CCDC12, CWC22, CWC25, MFAP1, RNF113B

Further genes annotated to more specific terms (52):
- A0A8V0YUS2
- AQR (aquarius intron-binding spliceosomal factor)
- BCAS2 (BCAS2 pre-mRNA processing factor)
- BUD31 (BUD31 homolog)
- CACTIN (cactin, spliceosome C complex subunit)
- CASC3 (cancer susceptibility candidate 3)
- CCDC94 (coiled-coil domain containing 94)
- CDC40 (cell division cycle 40)
- CIR1 (corepressor interacting with RBPJ, 1)
- CRNKL1 (crooked neck pre-mRNA splicing factor 1)
- CWC15 (CWC15 spliceosome associated protein homolog)
- DDX42 (DEAD-box helicase 42)
- DHX15 (DEAH-box helicase 15)
- DHX8 (DEAH-box helicase 8)
- EFTUD2 (elongation factor Tu GTP binding domain containing 2)
- EIF4A3 (eukaryotic translation initiation factor 4A3)
- FAM179B (family with sequence similarity 179 member B)
- FAM32A (family with sequence similarity 32 member A)
- ISY1 (ISY1 splicing factor homolog)
- KIN (Kin17 DNA and RNA binding protein)
- LSM4 (LSM4 homolog, U6 small nuclear RNA and mRNA degradation associated)
- LUC7L (LUC7 like)
- PLRG1 (pleiotropic regulator 1)
- PPIE (peptidylprolyl isomerase E)
- PPIL1 (peptidylprolyl isomerase like 1)
- PPIL2 (peptidylprolyl isomerase like 2)
- PPIL4 (peptidylprolyl isomerase like 4)
- PPWD1 (peptidylprolyl isomerase domain and WD repeat containing 1)
- PRKRIP1 (PRKR interacting protein 1 (IL11 inducible))
- PRPF19 (pre-mRNA processing factor 19)
- PRPF3 (pre-mRNA processing factor 3)
- PRPF38A (pre-mRNA processing factor 38A)
- PRPF4 (pre-mRNA processing factor 4)
- PRPF40A (PRP40 pre-mRNA processing factor 40 homolog A (S. cerevisiae))
- PRPF6 (pre-mRNA processing factor 6)
- PSME3IP1 (proteasome activator subunit 3 interacting protein 1)
- RAB33A (RAB33A, member RAS oncogene family)
- RBM22 (RNA binding motif protein 22)
- SLU7 (SLU7 homolog, splicing factor)
- SMU1 (DNA replication regulator and spliceosomal factor)
- SNIP1 (Smad nuclear interacting protein 1)
- SNRNP200 (small nuclear ribonucleoprotein U5 subunit 200)
- SNRNP40 (small nuclear ribonucleoprotein U5 subunit 40)
- SNRPC (small nuclear ribonucleoprotein polypeptide C)
- SNRPD3 (small nuclear ribonucleoprotein D3 polypeptide)
- SNW1 (SNW domain containing 1)
- SRRM1 (serine and arginine repetitive matrix 1)
- SYF2 (SYF2 pre-mRNA splicing factor)
- TFIP11 (tuftelin interacting protein 11)
- WBP4 (WW domain binding protein 4)
- WDR70 (WD repeat domain 70)
- ZMAT2 (zinc finger matrin-type 2)

Identifier: GO:0005684
Synonyms: major (U2-type) spliceosomal complex; major spliceosomal complex
Parent terms: is a spliceosomal complex
Child terms with annotated genes: commitment complex (3); U2-type prespliceosome (11); U2-type precatalytic spliceosome (29); U2-type catalytic step 1 spliceosome (52); U2-type catalytic step 2 spliceosome (30); U2-type post-mRNA release spliceosomal complex (2)
